MP_CLONIC_SEIZURES
Mus musculus, MSigDB 2026.2.Mm, Mammalian Phenotype Ontology

increased number or decreased threshold for the induction of a seizure characterized by unilateral or bilateral rhythmic jerking movements of the arms and legs caused by alternating contraction and relaxation of muscle

Exact source: MP:0003996

Members (14):
- Bsn (bassoon)
- Sptbn2 (spectrin beta, non-erythrocytic 2)
- Lgi1 (leucine-rich repeat LGI family, member 1)
- Chrna4 (cholinergic receptor, nicotinic, alpha polypeptide 4)
- Slc13a1 (solute carrier family 13 (sodium/sulfate symporters), member 1)
- Cacnb4 (calcium channel, voltage-dependent, beta 4 subunit)
- Pcmt1 (protein-L-isoaspartate (D-aspartate) O-methyltransferase 1)
- Gabbr1 (gamma-aminobutyric acid type B receptor subunit 1)
- Cacna1a (calcium channel, voltage-dependent, P/Q type, alpha 1A subunit)
- Scn1a (sodium channel, voltage-gated, type I, alpha)
- Gabbr2 (gamma-aminobutyric acid type B receptor subunit 2)
- Myo5a (myosin VA)
- Arx (aristaless related homeobox)
- Kcnq2 (potassium voltage-gated channel, subfamily Q, member 2)
